# Eosinophilic esophagitis

Organism: Homo sapiens
Source: Enrichr library Rare Diseases GeneRIF Gene Lists
Set type: genes associated with a disease
Resource: https://www.ncbi.nlm.nih.gov/gene/about-generif

Genes (67):
- ALOX15 (arachidonate 15-lipoxygenase)
- ANKRD27 (ankyrin repeat domain 27)
- ATG7 (autophagy related 7)
- BANCR (BRAF-activated non-protein coding RNA)
- CAPN14 (calpain 14)
- CASR (calcium sensing receptor)
- CCL11 (C-C motif chemokine ligand 11)
- CCL17 (C-C motif chemokine ligand 17)
- CCL18 (C-C motif chemokine ligand 18)
- CCL26 (C-C motif chemokine ligand 26)
- CCR8 (C-C motif chemokine receptor 8)
- CD1D (CD1d molecule)
- CLDN1 (claudin 1)
- COL8A2 (collagen type VIII alpha 2 chain)
- CXCL16 (C-X-C motif chemokine ligand 16)
- DSG1 (desmoglein 1)
- DSP (desmoplakin)
- EMSY (EMSY transcriptional repressor, BRCA2 interacting)
- FCER1A (Fc epsilon receptor Ia)
- FLG (filaggrin)
- FOXP3 (forkhead box P3)
- HLA-DQA1 (major histocompatibility complex, class II, DQ alpha 1)
- HLA-DQB1 (major histocompatibility complex, class II, DQ beta 1)
- HLA-DRB1 (major histocompatibility complex, class II, DR beta 1)
- IGL (immunoglobulin lambda locus)
- IL13 (interleukin 13)
- IL13RA2 (interleukin 13 receptor subunit alpha 2)
- IL15 (interleukin 15)
- IL33 (interleukin 33)
- IL5 (interleukin 5)
- ITGB2 (integrin subunit beta 2)
- IVL (involucrin)
- LGALS3 (galectin 3)
- LRRC31 (leucine rich repeat containing 31)
- LTC4S (leukotriene C4 synthase)
- MED12 (mediator complex subunit 12)
- MID1 (midline 1)
- MIF (macrophage migration inhibitory factor)
- MIR21 (microRNA 21)
- MKI67 (marker of proliferation Ki-67)
- MLKL (mixed lineage kinase domain like pseudokinase)
- MUC5AC (mucin 5AC, oligomeric mucus/gel-forming)
- NFE2L2 (NFE2 like bZIP transcription factor 2)
- NTRK1 (neurotrophic receptor tyrosine kinase 1)
- OCLN (occludin)
- OSM (oncostatin M)
- PARP14 (poly(ADP-ribose) polymerase family member 14)
- PDGFRA (platelet derived growth factor receptor alpha)
- PLN (phospholamban)
- POSTN (periostin)
- RIPK3 (receptor interacting serine/threonine kinase 3)
- RNASE3 (ribonuclease A family member 3)
- SERPINE1 (serpin family E member 1)
- SIGLEC8 (sialic acid binding Ig like lectin 8)
- SOCS1 (suppressor of cytokine signaling 1)
- SOCS3 (suppressor of cytokine signaling 3)
- STAT3 (signal transducer and activator of transcription 3)
- STAT6 (signal transducer and activator of transcription 6)
- TGFB1 (transforming growth factor beta 1)
- TGM2 (transglutaminase 2)
- TLR2 (toll like receptor 2)
- TLR3 (toll like receptor 3)
- TNFSF10 (TNF superfamily member 10)
- TNFSF11 (TNF superfamily member 11)
- TP53 (tumor protein p53)
- TSLP (thymic stromal lymphopoietin)
- WDR36 (WD repeat domain 36)
